Organism: Homo sapiens
Source: Enrichr library ARCHS4 TFs Coexp
Set type: genes whose expression correlates most with the named gene across public RNA-seq samples
Resource: http://amp.pharm.mssm.edu/archs4

Genes (299):
SUB1, VPS35, JKAMP, SUMO2, CISD1, SNRPN, COMMD10, RWDD2B, MOCS2, SRP19, MRPS35, NDUFV2P1, SSBP1, PWP1, BZW1, LYPLA1, ZNF138, RO60, STRN3, PFN2, RSRC1, PSMG2, PTS, PSMB1, DPY30,
SRP54, RSL24D1, ZNF22, SKP1, CCT4, DPH3, CIAPIN1, SRP9, TMEM14C, MRPL13, NDUFA6, PSMD14, SLF1, SPCS1, PFDN4, LSM3, COX7A2L, PIGP, SARNP, UBE2V2, VPS29, AK6, RRP15, TMEM167A, VTA1,
PCMT1, CXADR, HNRNPH2, RPL15, TAF9, PPA2, TXNL1, DNAJA2, SKIC8, RARS2, TMEM14A, MORF4L1, TMCO1, NDUFA5, RIN2, DLD, TMEM14B, FKBP3, ORC3, POLR2K, HSPE1P3, SLX4IP, SF3B6, SMIM11B, NDUFS4,
DPH5, EEF1E1, EIF1B, COPS8, MAD2L1, ATRIP, HAUS1, LRRC40, GOLT1B, CYCS, SNAPC1, PSMA3, GABARAPL2, RBX1, COX16, UFSP2, NDUFV2, SH3BGRL, CTC-535M15.1, SAP18, POMP, MDH1, ATP5PO, TIMM17A, VDAC3,
STARD3NL, DIABLO, TRBV14, EIF3M, ERAL1, GLRX3, TMX1, BEX1, RARS1, GSTA4, TOMM5, RP11-500M8.7, MORF4L2, CNBP, CHURC1-FNTB, SUMO1, LSM12, NAA20, NAA25, VCF2, SEC61B, PSMA6, MRPS22, RCHY1, SAR1A,
CISD2, YWHAZ, MAGOHB, LCLAT1, TCP1, TUBAP2, FASTKD2, HDAC2, TMEM60, SSB, PSMA4, TRNT1, HAT1, VBP1, ATP5PB, NIPSNAP3A, CACYBP, ZCCHC10, WASHC2EP, TMEM126A, HPRT1, XRCC6, COPS3, RAN, PSMA1,
CHMP5, MRPS18C, MRPS10, SCOC, DYNLT1, RIOK2, MRPL50, PSMC1P1, BRIX1, NDUFAF6, SNRPE, SLC30A7, ATP6V1D, GTF2A2, MOB4, NIF3L1, ACTR10, AASDHPPT, CALM2, ATP5F1B, NDUFB6, EIF4E, PAK1IP1, ATP5F1C, RP5-1099C19.2,
SMIM30, C6orf62, RP11-64K7.1, BTF3L4, CEP57, SRSF3, SEPTIN7, SDHD, WDR12, CEP15, SGCB, ATP5MK, CCT2, TSN, BEX3, TTC1, APIP, MMADHC, ASNSD1, MRPL42, CNOT7, C11orf58, PDCD10, TGDS, TMEM209,
YWHAQ, IER3IP1, VDAC2, PSMA2, CSNK1A1, RNF14, TCEAL8, GNAI3, METTL14, NAE1, RAMAC, CDKN2AIP, SNX6, TSPYL1, CAPZA2, ACP1, TIMM21, MARCHF7, EIF2S1, APOO, EXOSC8, CDC123, NUDCD1, HIGD1A, ZBED11,
SNX2, PSMB5, HMGN3, ATP6V1G1, MAPK1IP1L, DGUOK, EXOSC7, ARL1, PPIL4, ATP5PF, GHITM, CCT8, METTL5, OARD1, NDUFB5, EIF4EP2, DAD1, OSTC, MRPL39, DERL2, SRP14, PSMC2, MRPL1, HACD3, PDHB,
TRMT10C, PARK7, SRSF6, NDUFAF4, DCAF13, CD200, GTF3C6, HSPE1-MOB4, NDUFB3, NUDT15, ZNF429, DNAJC19, CKAP2, TXNDC9, ARMC1, H2AZ1, SNRPG, UCHL3, LDHB, BCCIP, ILF2, GET1, TAF9B, NDUFC1, COX7A2,
FARSB, UBE2N, PCNP, ANAPC13, SUCLA2, VPS25, TPI1, BAG4, MRPL33, DRG1, NUP54, MRPS17, DNAJA1, SUPT3H, PSMD12, NXT2, PSMB6, CNIH1, NEDD1, MRPL15, PPP1CB, SRPRB, ZNF252P, NUTF2

Gene list: COPS4 human tf ARCHS4 coexpression
